# defense response to Gram-positive bacterium

Organism: Danio rerio
Source: Gene Ontology annotations
Aspect: biological process
Evidence codes: IBA biological aspect of ancestor; IDA direct assay; ISS sequence or structural similarity

Reactions triggered in response to the presence of a Gram-positive bacterium that act to protect the cell or organism.

Genes annotated directly (4):
- hamp (hepcidin antimicrobial peptide): acts upstream of or within, IDA PMID:24787654 | involved in, IBA
- ppp1r11 (protein phosphatase 1, regulatory (inhibitor) subunit 11): involved in, ISS
- rnasel3 (ribonuclease like 3): acts upstream of or within, IDA PMID:17347156; IDA PMID:21050179 | involved in, IBA
- cd59a (CD59 molecule (CD59 blood group) a): acts upstream of or within, IDA PMID:23707788

Genes annotated directly: involved in, IBA (4):
lygl2, myd88, pglyrp6, zgc:153759

Identifier: GO:0050830
Synonyms: defence response to Gram-positive bacteria; defence response to Gram-positive bacterium; defense response to Gram-positive bacteria
Parent terms: is a defense response to bacterium
